Organism: Homo sapiens
Source: MSigDB 2026.2.Hs, GO cellular component

Members (6):
TMEM126B, NDUFAF1, COA1, TMEM186, ECSIT, ACAD9

Set: GOCC_MITOCHONDRIAL_COMPLEX_I_INTERMEDIATE_ASSEMBLY_COMPLEX
mitochondrial complex I intermediate assembly complex
Exact source: GO:0160295
